Stem cell, Artery
Mus musculus, CellMarker 2.0

Cell Ontology: CL:0000034
Papers: Single-Cell Genomics Reveals a Novel Cell State During Smooth Muscle Cell Phenotypic Switching and Potential Therapeutic Targets for Atherosclerosis in Mouse and Human. Circulation 2020 (PMID 32962412)
Tissue: Artery
Condition: normal

Marker genes (1):
- Ly6a (lymphocyte antigen 6 family member A): experiment (PMID 32962412)
